Organism: Mus musculus
Source: miEAA, GO Annotations indirect mature

microRNAs (11):
mmu-miR-143-3p, mmu-miR-421-3p, mmu-miR-466b-3p, mmu-miR-425-5p, mmu-miR-329-3p, mmu-miR-362-3p, mmu-miR-509-3p, mmu-miR-466p-3p, mmu-miR-5098, mmu-miR-466c-3p, mmu-miR-3082-5p

microRNA set: regulation of membrane depolarization during action potential (GO:0098902)
